# erythrocytosis, familial, 3

Organism: Homo sapiens
Source: GenCC gene-disease validity submissions

Genes (1):
- EGLN1 (egl-9 family hypoxia inducible factor 1): definitive (autosomal dominant, Ambry Genetics); strong (autosomal dominant, Genomics England PanelApp); strong (autosomal dominant, Labcorp Genetics (formerly Invitae)) PMID:17933562 PMID:21933857; strong (autosomal dominant, PanelApp Australia) PMID:16407130 PMID:17579185

Identifier: MONDO:0012353
